Organism: Rattus norvegicus
Source: Gene Ontology annotations
Aspect: biological process
Evidence codes: IBA biological aspect of ancestor; IEA electronic annotation; ISO sequence orthology

Genes annotated directly (5):
- Rps15 (ribosomal protein S15): involved in, ISO
- Nup88 (nucleoporin 88): involved in, IEA; IBA
- Xpo1 (exportin 1): involved in, IBA; IEA; ISO
- Npm1 (nucleophosmin 1): acts upstream of or within, ISO | involved in, IBA
- Ran (RAN, member RAS oncogene family): involved in, IBA; ISO

Genes annotated directly: involved in, IBA (5):
- Ltv1 (LTV1 ribosome biogenesis factor)
- AABR07025089.1
- AABR07055527.1
- Rasl2-9 (RAS-like, family 2, locus 9)
- Nop9 (NOP9 nucleolar protein)

GO term: ribosomal small subunit export from nucleus
The directed movement of a ribosomal small subunit from the nucleus into the cytoplasm.
Identifier: GO:0000056
Synonyms: ribosomal small subunit export from cell nucleus; ribosomal small subunit export out of nucleus; ribosomal small subunit transport from nucleus to cytoplasm; ribosomal small subunit-nucleus export
Parent terms: is a ribosomal subunit export from nucleus
